Lamellipodia and Filopodia Formation in Cancer
Homo sapiens, Enrichr library Elsevier Pathway Collection

Set type: genes taking part in a curated pathway
Resource: http://www.transgene.ru/disease-pathways/

Genes (29):
APC, BAIAP2, CDC42, CFL1, CTNND1, DIAPH1, DIAPH2, DIAPH3, DOCK1, EZR, FSCN1, IQGAP1, LIMK1, LIMK2, MSN, MYO10, PAK1, PIK3CA, PIK3R1, RAC1, RDX, RHOF, TIAM1, VASP, VAV1,
VIL1, WAS, WASF1, WASF2
